GTP biosynthetic process
Danio rerio, ZFIN single-gene phenotypes, by affected structure or process

The chemical reactions and pathways resulting in the formation of GTP, guanosine triphosphate.

Identifier: GO:0006183
Synonyms: GTP anabolism; GTP biosynthesis; GTP formation; GTP synthesis
Parent terms: is a nucleoside triphosphate biosynthetic process; is a purine ribonucleotide biosynthetic process; is a purine ribonucleoside triphosphate biosynthetic process; is a GTP metabolic process
Aspect: biological process

Genes whose perturbation gives this phenotype (2):
- nme2b.1 (NME/NM23 nucleoside diphosphate kinase 2b, tandem duplicate 1): (decreased rate) WT + MO2-nme2b.1 ZDB-PUB-091023-23
- nme2b.2 (NME/NM23 nucleoside diphosphate kinase 2b, tandem duplicate 2): (decreased rate) WT + MO1-nme2b.2 ZDB-PUB-091023-23
